Disease: congenital muscular dystrophy-dystroglycanopathy type A9
Species: Homo sapiens
Database: Alliance of Genome Resources disease annotations
Description: A congenital muscular dystrophy-dystroglycanopathy type A that has material basis in homozygous or compound heterozygous mutation in DAG1 on 3p21.31.
Identifier: DOID:0111232
Synonyms: congenital muscular dystrophy-dystroglycanopathy with brain and eye anomalies type A9; MDDGA9; Muscular Dystrophy-Dystroglycanopathy (congenital with brain and eye anomalies), type A, 9; WALKER-WARBURG SYNDROME OR MUSCLE-EYE BRAIN DISEASE, DAG1-RELATED
Parent terms: is a congenital muscular dystrophy-dystroglycanopathy type A
Evidence codes: IAGP association of genotype and phenotype

Associated genes (1):
- DAG1 (dystroglycan 1): implicated, IAGP
